negative regulation of calcium ion transport
Homo sapiens, Harmonizome dataset GO Biological Process Annotations

Any process that stops, prevents, or reduces the frequency, rate or extent of the directed movement of calcium ions into, out of or within a cell, or between cells, by means of some agent such as a transporter or pore. (Gene Ontology, GO_0051926)

Link: http://amigo.geneontology.org/amigo/term/GO:0051926
Set type: biological process
Association: gene-biological process associations from curated gene annotations
Measurement: association by literature curation

Genes (37):
PKD2 GSTO1 SLN ATP1A2 TGFB1 CRHR1 INPP5K SEMG1 DRD4 PTGS2 CABP1 EPO BCL2 FKBP1A NOS1 ICAM1 ADRA2A GNAO1 TLR9 NOS3 GSTM2 TRDN FCRL5 SLC30A1 DRD2
SRI LILRB1 SPINK1 FKBP1B GNB5 CASQ2 PLN PACSIN3 STC1 TRIM27 CAV3 CLIC2
